# vertebra 9

Organism: Danio rerio
Source: ZFIN single-gene phenotypes, by affected structure or process
Aspect: zebrafish anatomy

Vertebra that is posteriorly adjacent to vertebra 8.

Genes whose perturbation gives this phenotype (1):
- gja1b (gap junction protein alpha 1b): (decreased length) gja1b<tl28d/+> ZDB-PUB-160430-1

Identifier: ZFA:0005351
Parent terms: is a non-Weberian precaudal vertebra
